pyrroline-2-carboxylate reductase activity
Homo sapiens, Gene Ontology annotations

Catalysis of the reaction: L-proline + NAD(P)+ = 1-pyrroline-2-carboxylate + NAD(P)H + H+.

Identifier: GO:0050241
Parent terms: is a oxidoreductase activity, acting on the CH-NH group of donors, NAD or NADP as acceptor
Aspect: molecular function
Evidence codes: IEA electronic annotation

Genes annotated directly (1):
- CRYM (crystallin mu): enables, IEA
